RAMOS cell
Homo sapiens, Enrichr library Tissue Protein Expression from ProteomicsDB

Set type: proteins with high abundance in a cell line or tissue by mass spectrometry
Resource: https://www.proteomicsdb.org/

Genes (301):
ADGRF2P, AFF3, AKIP1, ALKBH4, ANGEL1, ANKRD20A4P, ANKRD63, ANP32D, ANXA2P2, ASZ1, ATOH7, ATP5MC1, ATP5MC3, BBS4, BCAT1, BCL6B, BDNF, BIK, BIRC3, BIRC7, BMP6, BOLL, BPIFB4, BRF1, BTBD8,
BTG1, BTG2, BTN2A2, C11orf65, C22orf15, C22orf39, C5orf34, C8orf76, CASP2, CBLN3, CCNE1, CCNG1, CCNI, CCNI2, CCNJ, CCR4, CD1D, CD1E, CD79B, CDC25C, CEACAM16, CER1, CFAP90, CFAP92, CHRNA9,
CHRNB1, CHRNB4, CIMAP1D, CLEC3A, CNTNAP3, COX6A2, CREB3, CTH, CTU1, CXCL11, CYP27B1, DAZAP2, DCAF17, DCAF4L2, DCSTAMP, DDX11, DENND1B, DLX3, DMRTA1, DMRTC2, DNAJB3P, DNTTIP1, DOC2B, DSCR8, DYNLT4,
DYTN, E2F3, EDN3, EGFL8, EMX1, ERCC6L2-AS1, ETV7, EVI2A, F2RL2, FAM163A, FAM216A, FAM222B, FBXL16, FKBP6, FNDC5, FOXI1, FOXO6, FTHL17, GABRA5, GABRE, GHSR, GLB1L3, GNRH2, GOLT1A, GPR119,
GPR20, GPR52, GRIK4, GSC2, GSE1, HARBI1, HELT, HHEX, HILPDA, HIPK3, HMG20A, HMG20B, HOXA5, HOXB8, HOXC12, HOXD12, HRH3, HSF2, HSFX1, HSP90AB3P, HTR6, IFNA2, IFNB1, IKZF5, IL12RB1,
IL9R, INSC, IRX6, ISL2, JRKL, KCNC1, KCNF1, KCNMB3, KCTD6, KDM4E, KIAA0040, KIR3DL2, KITLG, KRABD1, KRT26, KRTAP6-1, LACTBL1, LAG3, LCE3D, LINC01546, LINC03040, LINC03122, LPAR5, MAB21L3, MAGEB10,
MAGEB17, MAGEB6, MFNG, MKX, MMD2, MTLN, MYB, NAA60, NELL1, NLGN4Y, NPPB, NR4A1, NRARP, NRSN2, NXPH4, OIP5, OLIG3, OR2B2, OR2L8, OR4D11, OR56A1, OR56A5, OR6J1, OR7D4, OTOGL,
OTX1, PAG1, PAX6, PCDHAC1, PCDHGA3, PCDHGA7, PCDHGA8, PDCL2, PDE4C, PEX2, PILRB, PLAAT4, PLPP4, POU3F2, PRAMEF1, PRDM4, PRM2, PRMT8, PRR23E, PRRG1, PTCHD1, PTGIR, PVRIG, RAD51C, RAET1G,
RCOR3, RFPL1, RGS13, RIPK3, RNF103, RNF223, RPH3AL, RRM2, RSAD1, RTP3, SCN2B, SIGLEC12, SLC13A4, SLC16A13, SLC25A41, SLC30A10, SLC35D3, SLC39A12, SLFN13, SNAPC2, SOCS1, SPINK6, SPSB3, SSX2, SSX4,
ST6GALNAC3, SUSD6, SV2B, SVOPL, SWSAP1, SYNDIG1, SYNPR, TAL1, TBX15, TBX6, TCTN1, TEX13A, TEX9, THRA, TLR4, TMEM179, TMEM183BP, TMEM185A, TMEM200B, TMEM215, TMEM95, TOX, TPGS2, TRAF1, TRBC1,
TRIB2, TRIM16L, TRIM65, TSPAN5, TTC32, UNC119, WNT3, XKR8, ZBTB22, ZC3H11D, ZDHHC16, ZFP1, ZFYVE27, ZMYM5, ZNF137P, ZNF20, ZNF273, ZNF30, ZNF302, ZNF324, ZNF324B, ZNF333, ZNF337, ZNF341, ZNF345,
ZNF37A, ZNF440, ZNF441, ZNF500, ZNF525, ZNF543, ZNF549, ZNF571, ZNF577, ZNF624, ZNF627, ZNF630, ZNF675, ZNF688, ZNF709, ZNF71, ZNF736, ZNF74, ZNF76, ZNF793, ZNF805, ZNF83, ZNF850, ZNF879, ZNF98,
ZPLD1
